Organism: Mus musculus
Source: DoRothEA, low-confidence levels D and E
Confidence scale: A (highest, curated) to E (lowest, predicted from motifs or co-expression)

Confidence E, positive mode of regulation (114):
- Kat14 (lysine acetyltransferase 14)
- Foxo4 (forkhead box O4)
- Cyren (cell cycle regulator of NHEJ)
- Pip4k2b (phosphatidylinositol-5-phosphate 4-kinase, type II, beta)
- Cstf1 (cleavage stimulation factor, 3' pre-RNA, subunit 1)
- Patz1 (POZ (BTB) and AT hook containing zinc finger 1)
- Abca3 (ATP-binding cassette, sub-family A member 3)
- Yipf3 (Yip1 domain family, member 3)
- 6820408C15Rik (RIKEN cDNA 6820408C15 gene)
- Maco1 (macoilin 1)
- Rnf220 (ring finger protein 220)
- Slc29a3 (solute carrier family 29 (nucleoside transporters), member 3)
- Scrn2 (secernin 2)
- Bola1 (bolA family member 1)
- Ormdl3 (ORM1-like 3 (S. cerevisiae))
- Zfp661 (zinc finger protein 661)
- Ppp1r26 (protein phosphatase 1, regulatory subunit 26)
- Retreg3 (reticulophagy regulator family member 3)
- Mettl13 (methyltransferase 13, eEF1A lysine and N-terminal methyltransferase)
- Cdk5rap2 (CDK5 regulatory subunit associated protein 2)
- Gmcl1 (germ cell-less, spermatogenesis associated 1)
- Plpp6 (phospholipid phosphatase 6)
- Man2a2 (mannosidase 2, alpha 2)
- Tmem139 (transmembrane protein 139)
- Atxn7l3b (ataxin 7-like 3B)
- Bmf (BCL2 modifying factor)
- Hectd3 (HECT domain E3 ubiquitin protein ligase 3)
- Hirip3 (HIRA interacting protein 3)
- Tmem94 (transmembrane protein 94)
- Nrg2 (neuregulin 2)
- Tgif2 (TGFB-induced factor homeobox 2)
- Slc25a38 (solute carrier family 25, member 38)
- Nagpa (N-acetylglucosamine-1-phosphodiester alpha-N-acetylglucosaminidase)
- Tab1 (TGF-beta activated kinase 1/MAP3K7 binding protein 1)
- Bcl9 (B cell CLL/lymphoma 9)
- Hexim2 (hexamethylene bis-acetamide inducible 2)
- Trim65 (tripartite motif-containing 65)
- Rmnd5a (required for meiotic nuclear division 5 homolog A)
- Xylt2 (xylosyltransferase II)
- Usp19 (ubiquitin specific peptidase 19)
- Ehmt2 (euchromatic histone lysine N-methyltransferase 2)
- Mtrfr (mitochondrial translation release factor in rescue)
- Hddc3 (HD domain containing 3)
- Fbxo10 (F-box protein 10)
- Pygo2 (pygopus 2)
- Agbl5 (ATP/GTP binding protein-like 5)
- Med9 (mediator complex subunit 9)
- Zkscan3 (zinc finger with KRAB and SCAN domains 3)
- Rnf113a2 (ring finger protein 113A2)
- Pex11a (peroxisomal biogenesis factor 11 alpha)
- Zfy2 (zinc finger protein 2, Y-linked)
- Coq8a (coenzyme Q8A)
- Zfp212 (Zinc finger protein 212)
- Armcx6 (armadillo repeat containing, X-linked 6)
- R3hcc1 (R3H domain and coiled-coil containing 1)
- Dnmt3a (DNA methyltransferase 3A)
- Gdpd1 (glycerophosphodiester phosphodiesterase domain containing 1)
- Tceanc2 (transcription elongation factor A (SII) N-terminal and central domain containing 2)
- Slc37a4 (solute carrier family 37 (glucose-6-phosphate transporter), member 4)
- Cyb5d1 (cytochrome b5 domain containing 1)
- Xkr8 (XK related 8)
- Taf8 (TATA-box binding protein associated factor 8)
- Nudt6 (nudix hydrolase 6)
- Zfy1 (zinc finger protein 1, Y-linked)
- Mief2 (mitochondrial elongation factor 2)
- Xpo7 (exportin 7)
- Rfc1 (replication factor C (activator 1) 1)
- Slc27a1 (solute carrier family 27 (fatty acid transporter), member 1)
- Vps26b (VPS26 retromer complex component B)
- Utp25 (UTP25 small subunit processome component)
- Eef1akmt3 (EEF1A lysine methyltransferase 3)
- Fbxo25 (F-box protein 25)
- Zkscan4 (zinc finger with KRAB and SCAN domains 4)
- Sufu (SUFU negative regulator of hedgehog signaling)
- Tmem203 (transmembrane protein 203)
- Zfp174 (zinc finger protein 174)
- Gdpd5 (glycerophosphodiester phosphodiesterase domain containing 5)
- Alkbh4 (alkB homolog 4, lysine demethylase)
- Mrpl49 (mitochondrial ribosomal protein L49)
- Tmem268 (transmembrane protein 268)
- Zfp740 (zinc finger protein 740)
- Pgpep1 (pyroglutamyl-peptidase I)
- Marveld3 (MARVEL (membrane-associating) domain containing 3)
- Pex26 (peroxisomal biogenesis factor 26)
- Trub2 (TruB pseudouridine (psi) synthase family member 2)
- Rab3d (RAB3D, member RAS oncogene family)
- St6gal1 (beta galactoside alpha 2,6 sialyltransferase 1)
- Samm50 (SAMM50 sorting and assembly machinery component)
- Slc35b2 (solute carrier family 35, member B2)
- Rnf113a1 (ring finger protein 113A1)
- Plp2 (proteolipid protein 2)
- Gemin6 (gem nuclear organelle associated protein 6)
- Vps11 (VPS11, CORVET/HOPS core subunit)
- Cnnm3 (cyclin M3)
- Oard1 (O-acyl-ADP-ribose deacylase 1)
- Zfp319 (zinc finger protein 319)
- Ccdc142 (coiled-coil domain containing 142)
- Zfp664 (zinc finger protein 664)
- Frs3 (fibroblast growth factor receptor substrate 3)
- Tmem101 (transmembrane protein 101)
- Zc3h10 (zinc finger CCCH type containing 10)
- Marchf8 (membrane associated ring-CH-type finger 8)
- Nob1 (NIN1/RPN12 binding protein 1 homolog)
- Snapc5 (small nuclear RNA activating complex, polypeptide 5)
- Trappc2l (trafficking protein particle complex 2L)
- Spr (sepiapterin reductase)
- Lsm14b (LSM family member 14B)
- Elp6 (elongator acetyltransferase complex subunit 6)
- Ogfod2 (2-oxoglutarate and iron-dependent oxygenase domain containing 2)
- Rrp1b (ribosomal RNA processing 1B)
- Zbtb22 (zinc finger and BTB domain containing 22)
- Tbc1d4 (TBC1 domain family, member 4)
- Tbc1d13 (TBC1 domain family, member 13)
- Swt1 (SWT1 RNA endoribonuclease homolog (S. cerevisiae))

Transcription factor: Zscan2 (zinc finger and SCAN domain containing 2)
